maintenance of gastrointestinal epithelium
Danio rerio, Gene Ontology annotations

Protection of epithelial surfaces of the gastrointestinal tract from proteolytic and caustic digestive agents.

Identifier: GO:0030277
Parent terms: is a epithelial structure maintenance; is a digestive system process
Child terms with annotated genes: intestinal epithelial structure maintenance (6)
Aspect: biological process
Evidence codes: IBA biological aspect of ancestor; ISS sequence or structural similarity

Genes annotated directly (1):
- cracd (capping protein inhibiting regulator of actin dynamics): involved in, ISS; IBA

Further genes annotated to more specific terms (6):
- chd8 (chromodomain helicase DNA binding protein 8)
- dot1l (DOT1 like histone lysine methyltransferase)
- galnt3 (UDP-N-acetyl-alpha-D-galactosamine:polypeptide N-acetylgalactosaminyltransferase 3 (GalNAc-T3))
- mllt10 (MLLT10 histone lysine methyltransferase DOT1L cofactor)
- tp53 (tumor protein p53)
- uhrf1 (ubiquitin-like with PHD and ring finger domains 1)
